GO term: nitric oxide dioxygenase activity, heme protein as donor
Species: Bos taurus
Database: Gene Ontology annotations
Description: Catalysis of the reaction: Fe(II)-heme b-[protein] + nitric oxide + O2 = Fe(III)-heme b-[protein] + nitrate.
Identifier: GO:0141118
Parent terms: is a oxidoreductase activity, acting on a heme group of donors
Aspect: molecular function
Evidence codes: IEA electronic annotation

Genes annotated directly (1):
- CYGB (cytoglobin): enables, IEA
